Organism: Macaca mulatta
Source: Gene Ontology annotations
Aspect: biological process
Evidence codes: IEA electronic annotation

Genes annotated directly: involved in, IEA (7):
- GNAI1 (G protein subunit alpha i1)
- GNAQ (G protein subunit alpha q)
- LOC694289
- PTGER1
- PTGER4
- SCN11A (sodium voltage-gated channel alpha subunit 11)
- TGFBR3 (transforming growth factor beta receptor 3)

Further genes annotated to more specific terms (8):
PTGER2, ADCY6, CCL19, TNFSF4, SFRP1, CCL21, AKAP8, CCR7

GO term: response to prostaglandin E
Any process that results in a change in state or activity of a cell or an organism (in terms of movement, secretion, enzyme production, gene expression, etc.) as a result of a prostagladin E stimulus.
Identifier: GO:0034695
Synonyms: response to prostaglandin E stimulus
Parent terms: is a response to prostaglandin; is a response to alcohol; is a response to ketone
Child terms with annotated genes: cellular response to prostaglandin E stimulus (9)
